GO term: U4/U6 x U5 tri-snRNP complex
Species: Mus musculus
Database: Gene Ontology annotations
Description: A ribonucleoprotein complex that is formed by the association of the U4/U6 and U5 snRNPs.
Identifier: GO:0046540
Synonyms: U4/U6.U5 snRNP complex
Parent terms: is a spliceosomal tri-snRNP complex
Aspect: cellular component
Evidence codes: IBA biological aspect of ancestor; IEA electronic annotation; ISO sequence orthology; ISS sequence or structural similarity

Genes annotated directly (22):
- Ddx23 (DEAD box helicase 23): part of, ISO; IEA
- Eftud2 (elongation factor Tu GTP binding domain containing 2): part of, IBA; ISO
- Lsm2 (LSM2 homolog, U6 small nuclear RNA and mRNA degradation associated): part of, ISO; ISS; IBA
- Lsm3 (LSM3 homolog, U6 small nuclear RNA and mRNA degradation associated): part of, ISO; ISS; IBA; IEA
- Lsm6 (LSM6 homolog, U6 small nuclear RNA and mRNA degradation associated): part of, ISS; IBA; ISO
- Lsm7 (LSM7 homolog, U6 small nuclear RNA and mRNA degradation associated): part of, ISS; IEA; ISO
- Lsm8 (LSM8 homolog, U6 small nuclear RNA associated): part of, IEA; ISS; IBA; ISO
- Ppih (peptidyl prolyl isomerase H): part of, ISO
- Prpf18 (pre-mRNA processing factor 18): part of, IBA
- Prpf3 (pre-mRNA processing factor 3): part of, IEA; ISS; IBA; ISO
- Prpf31 (pre-mRNA processing factor 31): part of, IEA; ISS; ISO; ISO PMID:11867543
- Prpf4 (pre-mRNA processing factor 4): part of, ISO; IBA; IEA
- Prpf6 (pre-mRNA splicing factor 6): part of, IBA; IEA; ISO
- Sart1 (squamous cell carcinoma antigen recognized by T cells 1): part of, IEA; IBA; ISO
- Snrpa (small nuclear ribonucleoprotein polypeptide A): part of, ISO
- Snrpd3 (small nuclear ribonucleoprotein D3): part of, ISS; IEA; ISO
- Snrpe (small nuclear ribonucleoprotein E): part of, ISS; IBA; ISO
- Snrpn (small nuclear ribonucleoprotein N): part of, IBA
- Txnl4a (thioredoxin-like 4A): part of, IEA; ISS; IBA; ISO
- Txnl4b (thioredoxin-like 4B): part of, IEA; IBA
- Usp39 (ubiquitin specific peptidase 39): part of, ISS; IEA; ISO
- Zmat2 (zinc finger, matrin type 2): part of, IBA

Genes annotated directly: part of, ISS; ISO (4):
- Snrpd1 (small nuclear ribonucleoprotein D1)
- Snrpf (small nuclear ribonucleoprotein polypeptide F)
- Lsm4 (LSM4 homolog, U6 small nuclear RNA and mRNA degradation associated)
- Snrpg (small nuclear ribonucleoprotein polypeptide G)

Genes annotated directly: part of, ISS; IBA; IEA; ISO (4):
Snu13 Lsm5 Snrpb Snrpd2

Genes annotated directly: part of, IEA; ISO (5):
Prpf8, Rbm42, Snrnp200, Snrnp27, Snrnp40

Genes annotated directly: part of, IEA (792):
Rnu5g, Gm26327, Gm24150, Gm24382, Gm23210, Gm25235, Gm24234, Gm25450, Gm25217, Gm24508, Gm26378, Gm23244, Gm23656, Gm26138, Gm24630, Gm22474, Gm22264, Gm22004, Gm24182, Gm24856, Gm23038, Gm23207, Gm25104, Gm23113, Gm25521,
Gm25207, Gm22116, Gm22045, Gm23350, Gm25014, Gm25982, Gm22208, Gm26468, Gm23104, Gm25464, Gm25425, Gm25867, Gm24504, Gm24965, Gm26143, Gm23901, Gm23205, Gm23721, Gm23095, Gm24612, Gm25618, Gm26008, Gm25102, Gm25522, Gm25289,
Gm26435, Gm24686, Gm26424, Gm25565, Gm26373, Gm25811, Gm25081, Gm23302, Gm24035, Gm24283, Gm22746, Gm23354, Gm26227, Gm25323, Gm22608, Gm26430, Gm24817, Gm25684, Gm24259, Gm25045, Gm24704, Gm25141, Gm23977, Gm26485, Gm22044,
Gm22336, Gm25131, Gm24285, Gm26331, Gm24754, Gm22221, Gm26164, Gm24651, Gm25453, Gm24392, Gm24870, Gm22057, Gm24765, Gm22226, Gm24268, Gm23641, Gm26187, Gm22122, Gm24378, Gm22720, Gm25258, Gm25577, Gm23610, Gm23247, Gm24735,
Gm24750, Gm26371, Gm24164, Gm23241, Gm24319, Gm23402, Gm22306, Gm22699, Gm25740, Gm24552, Gm26402, Gm26127, Gm23080, Gm23097, Gm25023, Gm25558, Gm25903, Gm25132, Gm23794, Gm22623, Gm24263, Gm25793, Gm24502, Gm25579, Gm22605,
Gm26131, Gm24775, Gm26500, Gm25598, Gm22576, Gm26359, Gm22685, Gm24097, Gm23629, Gm22491, Gm24267, Gm24223, Gm23975, Gm22070, Gm22977, Gm24168, Gm24414, Gm22880, Gm23093, Gm22818, Gm25563, Gm25619, Gm23981, Gm22974, Gm24901,
Gm23137, Gm22078, Gm25253, Gm25985, Gm23316, Gm24921, Gm22056, Gm24887, Gm24925, Gm22013, Gm22540, Gm22450, Gm24430, Gm25039, Gm23169, Gm24863, Gm26206, Gm22157, Gm22448, Gm26441, Gm23460, Gm23926, Gm25362, Gm25416, Gm26111,
Gm24708, Gm24928, Gm25801, Gm26411, Gm23057, Gm22543, Gm24131, Gm22365, Gm25516, Gm22753, Gm26129, Gm26049, Gm24569, Gm25600, Gm24399, Gm26056, Gm23337, Gm24846, Gm26335, Gm24927, Gm22985, Gm23924, Gm22421, Gm24018, Gm24667,
Gm23730, Gm23889, Gm22290, Gm23941, Gm22165, Gm22302, Gm24848, Gm26449, Gm24086, Gm22359, Gm22500, Gm25578, Gm23970, Gm24611, Gm25008, Gm26497, Gm24254, Gm23483, Gm22335, Gm22638, Gm22783, Gm25794, Gm25137, Gm24537, Gm26178,
Gm23142, Gm25332, Gm25179, Gm26128, Gm25354, Gm26139, Gm25404, Gm25326, Gm24384, Gm24697, Gm25964, Gm22443, Gm26107, Gm22747, Gm24594, Gm24917, Gm25755, Gm24521, Gm22995, Gm23792, Gm22301, Gm24805, Gm22263, Gm23331, Gm25739,
Gm24304, Gm25937, Gm24796, Gm24716, Gm24141, Gm24178, Gm25918, Gm24878, Gm23678, Gm23103, Gm25805, Gm22971, Gm23318, Gm23199, Gm26101, Gm26189, Gm22452, Gm22502, Gm25670, Gm23378, Gm22975, Gm22260, Gm24701, Gm24871, Gm23677,
Gm24296, Gm25549, Gm23287, Gm23690, Gm22454, Gm23790, Gm22279, Gm22085, Gm25494, Gm26176, Gm22063, Gm23231, Gm24897, Gm26099, Gm23203, Gm22294, Gm22523, Gm26328, Gm24415, Gm22259, Gm23059, Gm22479, Gm24128, Gm25924, Gm26166,
Gm23958, Gm22675, Gm22575, Gm24668, Gm22621, Gm24042, Gm25186, Gm23520, Gm22444, Gm25628, Gm26038, Gm25518, Gm25143, Gm22005, Gm22557, Gm23648, Gm24596, Gm24678, Gm26257, Gm26055, Gm25078, Gm26066, Gm22549, Gm25160, Gm23623,
Gm23515, Gm25652, Gm23096, Gm23003, Gm24676, Gm24437, Gm23412, Gm23538, Gm24211, Gm24261, Gm25270, Gm23507, Gm23955, Gm25322, Gm25929, Gm26065, Gm26314, Gm24445, Gm25525, Gm24099, Gm23229, Gm24265, Gm25099, Gm24316, Gm24388,
Gm23848, Gm23655, Gm25814, Gm22333, Gm25284, Gm22885, Gm24198, Gm23712, Gm26226, Gm24535, Gm22305, Gm25061, Gm25482, Gm24129, Gm22828, Gm25294, Gm24536, Gm25020, Gm25204, Gm23864, Gm23573, Gm23733, Gm24449, Gm26181, Gm26253,
Gm23422, Gm23117, Gm22392, Gm22364, Gm22883, Gm22351, Gm24465, Gm26439, Gm24737, Gm24593, Gm24836, Gm25899, Gm22965, Gm24185, Gm25879, Gm23138, Gm22229, Gm25177, Gm26002, Gm26271, Gm23567, Gm24374, Gm22929, Gm25806, Gm23847,
Gm23585, Gm26063, Gm24947, Gm24861, Gm24674, Gm26325, Gm25321, Gm25623, Gm26061, Gm25080, Gm23390, Gm22764, Gm26425, Gm25101, Gm22060, Gm23506, Gm22663, Gm24546, Gm22503, Gm25054, Gm26207, Gm23856, Gm26403, Gm22458, Gm23947,
Gm24875, Gm23185, Gm23503, Gm26279, Gm23308, Gm22287, Gm25176, Gm22321, Gm25672, Gm25006, Gm22212, Gm22251, Gm25873, Gm25268, Gm22827, Gm24407, Gm23463, Gm24797, Gm25812, Gm23349, Gm24527, Gm25337, Gm25163, Gm23355, Gm22573,
Gm24204, Gm22577, Gm25930, Gm26180, Gm24435, Gm24292, Gm22591, Gm26125, Gm23428, Gm25245, Gm25995, Gm23044, Gm23041, Gm24116, Gm23429, Gm25696, Gm24839, Gm23219, Gm25412, Gm22749, Gm26501, Gm22633, Gm23407, Gm24867, Gm23423,
Gm25279, Gm22245, Gm22593, Gm23421, Gm23312, Gm23196, Gm25657, Gm24423, Gm25135, Gm25875, Gm24631, Gm24538, Gm26285, Gm22107, Gm23545, Gm23942, Gm26177, Gm23214, Gm23461, Gm25644, Gm24582, Gm25768, Gm26017, Gm24669, Gm22716,
Gm24707, Gm25637, Gm23516, Gm26255, Gm24340, Gm22378, Gm22951, Gm23055, Gm24522, Gm25681, Gm25142, Gm23369, Gm22645, Gm22935, Gm24400, Gm22114, Gm26254, Gm22127, Gm23167, Gm22911, Gm25327, Gm22542, Gm24459, Gm22686, Gm26091,
Gm25126, Gm23966, Gm23326, Gm24410, Gm23535, Gm25834, Gm22446, Gm22139, Gm23627, Gm22249, Gm23258, Gm25935, Gm24905, Gm24311, Gm26062, Gm24461, Gm24919, Gm25634, Gm24490, Gm25881, Gm25473, Gm25047, Gm26437, Gm25380, Gm22583,
Gm22286, Gm23579, Gm25633, Gm24646, Gm26064, Gm25269, Gm26228, Gm25781, Gm25784, Gm23625, Gm25705, Gm26240, Gm24592, Gm26203, Gm25312, Gm23851, Gm23691, Gm25431, Gm23242, Gm23102, Gm23940, Gm24448, Gm22956, Gm23379, Gm24317,
Gm26375, Gm26214, Gm26420, Gm22578, Gm24126, Gm23191, Gm24968, Gm26133, Gm22997, Gm22829, Gm23194, Gm22087, Gm24381, Gm25629, Gm26454, Gm22597, Gm23714, Gm26446, Gm25596, Gm25819, Gm23298, Gm22297, Gm23814, Gm25698, Gm23111,
Gm22236, Gm25897, Gm22106, Gm23453, Gm25328, Gm23035, Gm24499, Gm22805, Gm23431, Gm22606, Gm24202, Gm23622, Gm26072, Gm22069, Gm22950, Gm25599, Gm25851, Gm26084, Gm25797, Gm23269, Gm23186, Gm25205, Gm25257, Gm23341, Gm24002,
Gm24003, Gm25401, Gm22733, Gm22572, Gm25112, Gm25414, Gm22717, Gm24356, Gm22215, Gm25335, Gm22021, Gm24695, Gm22062, Gm24468, Gm25384, Gm26011, Gm25716, Gm23932, Gm22067, Gm25968, Gm24457, Gm22654, Gm22129, Gm22381, Gm23032,
Gm24892, Gm22740, Gm22418, Gm24144, Gm22169, Gm25622, Gm23058, Gm23645, Gm26071, Gm26054, Gm24614, Gm25024, Gm26204, Gm23125, Gm22308, Gm23445, Gm26479, Gm23731, Gm23151, Gm25524, Gm23570, Gm26369, Gm26122, Gm25512, Gm25792,
Gm26159, Gm24162, Gm23148, Gm24851, Gm25987, Gm23858, Gm23013, Gm24456, Gm24655, Gm22960, Gm24256, Gm25313, Gm22345, Gm23116, Gm22509, Gm23275, Gm26478, Gm23614, Gm24121, Gm24481, Gm23025, Gm22055, Gm22281, Gm23676, Gm23754,
Gm24464, Gm23410, Gm23216, Gm25626, Gm22618, Gm22969, Gm23434, Gm24218, Gm22140, Gm22628, Gm23124, Gm22708, Gm25898, Gm23143, Gm25718, Gm22769, Gm24565, Gm26022, Gm25815, Gm22148, Gm26076, Gm25798, Gm23817, Gm26000, Gm22779,
Gm24491, Gm22296, Gm25147, Gm26239, Gm23002, Gm23805, Gm23815, Gm24492, Gm22845, Gm25552, Gm22079, Gm23056, Gm25810, Gm26487, Gm23248, Gm22265, Gm24635, Gm22681, Gm22061, Gm24661, Gm24517, Gm22307, Gm25457, Gm25538, Gm24043,
Gm23293, Gm22886, Gm26245, Gm22808, Gm25895, Gm24149, Gm23649, Gm24142, Gm24393, Gm22887, Gm25828, Gm23462, Gm22090, Gm23523, Gm22766, Gm25886, Gm25827, Gm23819, Gm23793, Gm23448, Gm23264, Gm23042, Gm23725, Gm23846, Gm25609,
Gm25799, Gm23452, Gm27449, Gm25199, Gm22476, Gm26104, Gm22089, Gm25364, Gm23140, Gm22113, Gm23459, Gm22019, Gm24207, Gm24762, Gm25390, Gm23144, Gm22550
